microRNA set: ARL15
Species: Homo sapiens
Database: miEAA, miRTarBase mature

microRNAs (17):
hsa-let-7b-5p, hsa-miR-142-3p, hsa-miR-155-5p, hsa-miR-199a-3p, hsa-miR-199b-3p, hsa-miR-222-5p, hsa-miR-3129-5p, hsa-miR-3177-5p, hsa-miR-4264, hsa-miR-4797-3p, hsa-miR-648, hsa-miR-6817-3p, hsa-miR-6873-3p, hsa-miR-7-5p, hsa-miR-7110-3p, hsa-miR-744-5p, hsa-miR-936
